o-Phthalaldehyde
Homo sapiens, DSigDB

Evidence: ChEMBL activity

Targets (2):
- TDP1 (tyrosyl-DNA phosphodiesterase 1): Potency 14125.4 nM
- THRB (thyroid hormone receptor beta): Potency 39810.7 nM
